Organism: Homo sapiens
Source: Gene Ontology annotations
Aspect: biological process
Evidence codes: IDA direct assay

Genes annotated directly (1):
- GLYATL2 (glycine-N-acyltransferase like 2): involved in, IDA PMID:20305126

Further genes annotated to more specific terms (53):
- AACS (acetoacetyl-CoA synthetase)
- ACACA (acetyl-CoA carboxylase alpha)
- ACAT1 (acetyl-CoA acetyltransferase 1)
- ACSBG1 (acyl-CoA synthetase bubblegum family member 1)
- ACSBG2 (acyl-CoA synthetase bubblegum family member 2)
- ACSF3 (acyl-CoA synthetase family member 3)
- ACSL1 (acyl-CoA synthetase long chain family member 1)
- ACSL3 (acyl-CoA synthetase long chain family member 3)
- ACSL4 (acyl-CoA synthetase long chain family member 4)
- ACSL5 (acyl-CoA synthetase long chain family member 5)
- ACSL6 (acyl-CoA synthetase long chain family member 6)
- ACSS3 (acyl-CoA synthetase short chain family member 3)
- ALOX12 (arachidonate 12-lipoxygenase, 12S type)
- ALOX15 (arachidonate 15-lipoxygenase)
- ALOX15B (arachidonate 15-lipoxygenase type B)
- ALOX5 (arachidonate 5-lipoxygenase)
- AWAT1 (acyl-CoA wax alcohol acyltransferase 1)
- AWAT2 (acyl-CoA wax alcohol acyltransferase 2)
- CBR4 (carbonyl reductase 4)
- ELOVL1
- ELOVL2
- ELOVL3
- ELOVL4
- ELOVL5
- ELOVL6
- ELOVL7
- FAR1 (fatty acyl-CoA reductase 1)
- FAR2 (fatty acyl-CoA reductase 2)
- FASN
- GCDH (glutaryl-CoA dehydrogenase)
- GGT1 (gamma-glutamyltransferase 1)
- GGT2P (gamma-glutamyltransferase 2, pseudogene)
- GGT3P (gamma-glutamyltransferase 3 pseudogene)
- GGT5 (gamma-glutamyltransferase 5)
- GGT6 (gamma-glutamyltransferase 6)
- GGT7 (gamma-glutamyltransferase 7)
- GGTA1 (glycoprotein alpha-galactosyltransferase 1 (inactive))
- GGTLC1 (gamma-glutamyltransferase light chain 1)
- GGTLC2 (gamma-glutamyltransferase light chain 2)
- GGTLC3 (gamma-glutamyltransferase light chain family member 3)
- HACD1 (3-hydroxyacyl-CoA dehydratase 1)
- HACD2 (3-hydroxyacyl-CoA dehydratase 2)
- HMGCL (3-hydroxy-3-methylglutaryl-CoA lyase)
- HMGCLL1 (3-hydroxy-3-methylglutaryl-CoA lyase like 1)
- HMGCS2 (3-hydroxy-3-methylglutaryl-CoA synthase 2)
- HPGD (15-hydroxyprostaglandin dehydrogenase)
- HSD17B12 (hydroxysteroid 17-beta dehydrogenase 12)
- HTD2 (hydroxyacyl-thioester dehydratase type 2)
- PAM (peptidylglycine alpha-amidating monooxygenase)
- PPT1 (palmitoyl-protein thioesterase 1)
- PPT2 (palmitoyl-protein thioesterase 2)
- SLC27A2 (solute carrier family 27 member 2)
- TECR (trans-2,3-enoyl-CoA reductase)

GO term: fatty acid derivative biosynthetic process
The chemical reactions and pathways resulting in the formation of fatty acid derivative.
Identifier: GO:1901570
Synonyms: fatty acid derivative anabolism; fatty acid derivative biosynthesis; fatty acid derivative formation; fatty acid derivative synthesis
Parent terms: is a lipid biosynthetic process; is a fatty acid derivative metabolic process
Child terms with annotated genes: wax biosynthetic process (4); fatty-acyl-CoA biosynthetic process (28); ketone body biosynthetic process (5); fatty acid primary amide biosynthetic process (1); leukotriene D4 biosynthetic process (10); leukotriene A4 biosynthetic process (1); lipoxin biosynthetic process (5)
